cellular response to Thyroid stimulating hormone
Homo sapiens, Gene Ontology annotations

Any process that results in a change in state or activity of a cell (in terms of movement, secretion, enzyme production, gene expression, etc.) as a result of a Thyroid stimulating hormone stimulus.

Identifier: GO:1904401
Parent terms: is a response to Thyroid stimulating hormone; is a cellular response to glycoprotein
Aspect: biological process
Evidence codes: IDA direct assay; IEA electronic annotation

Genes annotated directly (2):
- SLC5A5 (solute carrier family 5 member 5): involved in, IDA PMID:9329364
- TIFAB (TIFA inhibitor): involved in, IEA
